# GO0005251 delayed rectifier potassium channel activity

Organism: Homo sapiens
Source: miEAA, miRWalk GO mature

microRNAs (12):
hsa-miR-1-3p hsa-miR-124-3p hsa-miR-125b-5p hsa-miR-133a-3p hsa-miR-133b hsa-miR-192-5p hsa-miR-215-5p hsa-miR-26b-5p hsa-miR-296-3p hsa-miR-335-5p hsa-miR-361-3p hsa-miR-7-5p
